Cell type: Lymphatic endothelial cell, Undefined
Species: Homo sapiens
Database: CellMarker 2.0
Cell Ontology: CL:0002138
Papers: A cellular census of human lungs identifies novel cell states in health and in asthma. Nature medicine 2019 (PMID 31209336)
Tissue: Undefined
Condition: normal

Marker genes (1):
- CCL21 (C-C motif chemokine ligand 21): experiment (PMID 31209336)
